# BL435 (NCOA1)

Organism: Homo sapiens
Source: Harmonizome dataset NURSA Protein Complexes
Set type: protein complex
Association: protein-protein complex associations by identification of protein in complex recovered using IP-MS
Measurement: protein complex by immuno-precipitation followed by mass spectrometry

Genes (302):
ANXA9, PRUNE1, SQSTM1, P4HB, NPEPPS, SRSF3, H2AC25, DKC1, HNRNPA3, NADSYN1, CLTCL1, TUBA1C, B3GLCT, RFX7, NCOA1, ME2, HSPB1, RPS27A, YWHAZ, SFPQ, CDC5L, TANC2, ALDOA, DDX17, HNRNPK,
POLR1D, PAXIP1, RUVBL1, TUBA1B, GTF2I, CPSF6, EEF1A2, ATRIP, CCAR1, SF3B2, GTF3C1, MAGED2, PTF1A, PCMTD2, PUF60, BACC1, TUBB6, NF1, MX1, SEPTIN2, HNRNPU, NR2C2, PLIN3, EEF1A1, RABGEF1,
MKI67, TKT, SET, PKM, SPTBN1, ILF2, UBR5, ACTA1, RNF31, IGFBP3, HSPA6, SMARCA4, MYO6, WDR5, COIL, ACIN1, YTHDC1, CAND1, NDRG1, NOP56, TRIP11, SF3B1, HNRNPA1, RBM27, RPL18,
VIM, CLTC, SRRM1, DNM2, RACGAP1, LIG3, ZBTB21, WWP2, YWHAE, EPS15, NOLC1, PRPF40A, TUBB2B, DSP, EPS15L1, RPL10A, TCOF1, NONO, MYH14, CAPN1, FLII, CCT4, RFXAP, DMAP1, FIP1L1,
GSN, RPS14, SPTAN1, VAC14, SYMPK, RFC3, VPS33B, CNOT1, EEF1G, TUBB, RBM25, FLG2, RFC2, MDH1, EIF4A3, NOP10, VCP, POLR1B, RIN1, SRGAP2, UBAP2L, KIF23, MATR3, RBBP5, AARS1,
FRYL, RPL6, HNRNPA2B1, SRSF7, C4B, TARDBP, HSP90AA1, PCMT1, PPIA, HCFC1, ACTN4, DDX46, VIPAS39, HEATR6, NUDT21, DYNC1H1, CAP1, UBA1, RPS28, YWHAQ, KCTD3, TRIM21, MAP4, HSPA1B, LUC7L3,
TUBB2A, FLNA, FASN, KARS1, H2BC10, SRSF1, GTF3C2, UGDH, TUBB3, POLR1A, ARHGEF2, H4C4, ACACA, ISG15, CHD8, HSPA5, SEC16A, PCBP3, HDAC1, NCBP1, DDX5, LMNA, CCAR2, GTF3C3, RPS3A,
KIF5B, WDHD1, DIAPH1, AHNAK, SF3A3, EWSR1, SNRPE, ACTG1, HSPA8, DHX15, TOP1MT, MRTFB, S100A7, SMARCA5, WWP1, RBBP7, DIDO1, RBMXL1, RBBP8NL, DHX9, RELA, KIF5C, NHP2, NOP9, DCD,
RFC1, TOP1, HNRNPR, NUMA1, HSP90AB1, SYNCRIP, PPFIBP1, ACTBL2, HRNR, TUBA3E, RFC5, TOP2A, RPL7, XPO7, KPNB1, RBM39, SRRT, PRMT1, POLR1G, CHD4, BAG3, TOP2B, RUVBL2, FKBP4, DDX50,
RPL7A, EPS8L1, CAD, DSG1, TPI1, POLR1C, CCT2, ARFGAP2, PCMTD1, RBBP6, RBP7, RBM26, ACTB, P4HA1, CGN, GAPDH, SRGAP1, PDXDC1, PABPC1, ACTN3, HSPA1L, GATAD2A, PFN1, RPLP0, SPAG9,
LARS1, CLASP1, PFKP, H2AC8, STAT1, PCBP2, HSPA2, NPM1, AGGF1, RPS8, ELF1, SF3B3, MTHFD1, CNOT12, GPI, RPS16, CCT3, ACTC1, LRRFIP1, DDB1, RABEP1, TRA2A, RPL19, ZC3H13, TP53BP1,
H2BC21, SHKBP1, PRDX1, HNRNPAB, TMPO, RPLP2, P4HA2, GTF3C5, TPD52L2, CPSF7, NAT10, HSP90B1, RNF40, PCBP1, HNRNPM, RFC4, NUCLEOLIN, GATAD2B, WTAP, ZSWIM8, TRIM28, RPL31, TUBB4B, PPP1R12A, PRPF19,
MDC1, RBM15
